PMC8203616-42003 2021 2272 MOESM9 ESM.xlsx-Down regulating-Gene
Homo sapiens, Enrichr library Rummagene signatures

Study: PMC8203616
Set type: gene sets mined from supplementary tables of open-access papers
Resource: https://rummagene.com/

Labelled down (93):
- AMBRA1 (autophagy and beclin 1 regulator 1)
- AMD1 (adenosylmethionine decarboxylase 1)
- ANKRD11 (ankyrin repeat domain 11)
- ARMC8 (armadillo repeat containing 8)
- ARRDC3 (arrestin domain containing 3)
- ASB7 (ankyrin repeat and SOCS box containing 7)
- ASXL2 (ASXL transcriptional regulator 2)
- ATF7IP (activating transcription factor 7 interacting protein)
- BAZ1A (bromodomain adjacent to zinc finger domain 1A)
- BRD2 (bromodomain containing 2)
- BRD4 (bromodomain containing 4)
- CARM1 (coactivator associated arginine methyltransferase 1)
- CCAR1 (cell division cycle and apoptosis regulator 1)
- CHAMP1 (chromosome alignment maintaining phosphoprotein 1)
- CREBBP (CREB binding lysine acetyltransferase)
- CSNK2B (casein kinase 2 beta)
- CUL5 (cullin 5)
- DHX29 (DExH-box helicase 29)
- EIF4G2 (eukaryotic translation initiation factor 4 gamma 2)
- ELAVL1 (ELAV like RNA binding protein 1)
- ELAVL4 (ELAV like RNA binding protein 4)
- ELOF1 (elongation factor 1)
- FBXO11 (F-box protein 11)
- FBXW7 (F-box and WD repeat domain containing 7)
- FUS (FUS DNA/RNA binding protein)
- G3BP2 (G3BP stress granule assembly factor 2)
- GGNBP2 (gametogenetin binding protein 2)
- GJC1 (gap junction protein gamma 1)
- GPATCH8 (G-patch domain containing 8)
- GPS2 (G protein pathway suppressor 2)
- ING1 (inhibitor of growth family member 1)
- IRF2BP2 (interferon regulatory factor 2 binding protein 2)
- IWS1 (interacts with SUPT6H, CTD assembly factor 1)
- JMJD6 (jumonji domain containing 6, arginine demethylase and lysine hydroxylase)
- KAT8 (lysine acetyltransferase 8)
- KDM6A (lysine demethylase 6A)
- KLF6 (KLF transcription factor 6)
- KMT2D (lysine methyltransferase 2D)
- LEO1 (LEO1 component of Paf1/RNA polymerase II complex)
- MAPT (microtubule associated protein tau)
- MEIS2 (Meis homeobox 2)
- MKLN1 (muskelin 1)
- MNT (MAX network transcriptional repressor)
- MYT1 (myelin transcription factor 1)
- NCOA6 (nuclear receptor coactivator 6)
- NFIB (nuclear factor I B)
- NR2F1 (nuclear receptor subfamily 2 group F member 1)
- NRF1 (nuclear respiratory factor 1)
- NSD1 (nuclear receptor binding SET domain protein 1)
- PAN2 (poly(A) specific ribonuclease subunit PAN2)
- PAN3 (poly(A) specific ribonuclease subunit PAN3)
- PBX2 (PBX homeobox 2)
- PBX3 (PBX homeobox 3)
- PDS5A (PDS5 cohesin associated factor A)
- PDS5B (PDS5 cohesin associated factor B)
- PHF20L1 (PHD finger protein 20 like 1)
- PKNOX1 (PBX/knotted 1 homeobox 1)
- POLDIP3 (DNA polymerase delta interacting protein 3)
- PPP2CA (protein phosphatase 2 catalytic subunit alpha)
- PPP2R1A (protein phosphatase 2 scaffold subunit Aalpha)
- PPP6C (protein phosphatase 6 catalytic subunit)
- PQBP1 (polyglutamine binding protein 1)
- PRMT7 (protein arginine methyltransferase 7)
- RBFOX2 (RNA binding fox-1 homolog 2)
- RBM18 (RNA binding motif protein 18)
- RBPJ (recombination signal binding protein for immunoglobulin kappa J region)
- RHOA (ras homolog family member A)
- RIC8A (RIC8 guanine nucleotide exchange factor A)
- RORB (RAR related orphan receptor B)
- RPRD1B (regulation of nuclear pre-mRNA domain containing 1B)
- RPRD2 (regulation of nuclear pre-mRNA domain containing 2)
- SCAF8 (SR-related CTD associated factor 8)
- SENP8 (SUMO peptidase family member, NEDD8 specific)
- SETD5 (SET domain containing 5)
- SIVA1 (SIVA1 apoptosis inducing factor)
- SOX11 (SRY-box transcription factor 11)
- SRRM3 (serine/arginine repetitive matrix 3)
- TASOR (transcription activation suppressor)
- TBL1XR1 (TBL1X/Y related 1)
- TFAP4 (transcription factor AP-4)
- TIAL1 (TIA1 cytotoxic granule associated RNA binding protein like 1)
- TM2D1 (TM2 domain containing 1)
- TRIM28 (tripartite motif containing 28)
- UBE2F (ubiquitin conjugating enzyme E2 F (putative))
- UBE2R2 (ubiquitin conjugating enzyme E2 R2)
- USP34 (ubiquitin specific peptidase 34)
- VEZF1 (vascular endothelial zinc finger 1)
- VPS45 (vacuolar protein sorting 45 homolog)
- YY1 (YY1 transcription factor)
- ZC3H15 (zinc finger CCCH-type containing 15)
- ZFP36L2 (ZFP36 like 2 zinc finger CCCH-type)
- ZFPM1 (zinc finger protein, FOG family member 1)
- ZNF518A (zinc finger protein 518A)
